PPP1R7 (Homo sapiens): relations recorded in MSigDB transcription factor motif sets

PPP1R7 has its expression controlled by IL10; MEIS1; REPIN1; SP1; STAT1; TGIF1.